Organism: Homo sapiens
Source: DSigDB
Evidence: PubChem bioassay activity

Targets (1):
- TDP1 (tyrosyl-DNA phosphodiesterase 1): Potency 1.636 uM; Potency 1.8837 uM; Potency 2.9093 uM; Potency 3.6626 uM

Compound: 2',3'-Dideoxyadenosine
